hsa-miR-937
Homo sapiens, Harmonizome dataset TargetScan Predicted Nonconserved microRNA Targets

microRNA 937. microRNAs (miRNAs) are short (20-24 nt) non-coding RNAs that are involved in post-transcriptional regulation of gene expression in multicellular organisms by affecting both the stability and translation of mRNAs. miRNAs are transcribed by RNA polymerase II as part of capped and polyadenylated primary transcripts (pri-miRNAs) that can be either protein-coding or non-coding. The primary transcript is cleaved by the Drosha ribonuclease III enzyme to produce an approximately 70-nt stem-loop precursor miRNA (pre-miRNA), which is further cleaved by the cytoplasmic Dicer ribonuclease to generate the mature miRNA and antisense miRNA star (miRNA*) products. The mature miRNA is incorporated into a RNA-induced silencing complex (RISC), which recognizes target mRNAs through imperfect base pairing with the miRNA and most commonly results in translational inhibition or destabilization of the target mRNA. The RefSeq represents the predicted microRNA stem-loop. [provided by RefSeq, Sep 2009] (NCBI Entrez Gene Database, 100126338)

Link: http://www.targetscan.org/cgi-bin/targetscan/vert_70/targetscan.cgi?mirg=hsa-miR-937
Set type: microRNA
Association: target gene-microRNA associations predicted using nonconserved miRNA seed sequences
Measurement: association by computational motif search

Genes (20):
CCRL2, STKLD1, CTIF, TSSK6, SLC12A5, LMNB2, DISP2, CLCN7, ZNF182, H2AX, PTCH2, TXNL4A, DHDDS, TNPO3, NOS1, PTGFRN, CKAP4, MAZ, MC1R, TMEM178A
